# Atherosclerotic occlusive disease

Organism: Homo sapiens
Source: DisGeNET, all sources
Class: Disease or Syndrome

Score below 0.1, mostly text-mined (13):
F2 IL2RA ISG20 LPA MMP2 MMP9 SERPINE1 PCYT1A TIMP2 TP53 PLA2G7 FOXP3 CERNA3

UMLS: C0543822
